sperm end piece
Canis lupus familiaris, Gene Ontology annotations

The short tip of the sperm flagellum, adjacent to the sperm principal piece and furthest from the sperm head, which contains only the axoneme surrounded by the plasma membrane.

Identifier: GO:0097229
Parent terms: is a cellular anatomical structure; part of sperm flagellum
Aspect: cellular component
Evidence codes: IEA electronic annotation

Genes annotated directly: located in, IEA (20):
TUBB3, DNAH17, TUBB4A, TEKT3, FSIP2, DCDC2C, SPAG6, SPACA9, UNC119B, PACRG, AKAP4, DNAH9, CATSPERE, DNAJB13, TUBB1, MNS1, DNAH2, SAXO1, CFAP251, LOC100686569
